DrugBank Drug Targets
Organism: Homo sapiens
Source: Harmonizome
Sets of proteins targeted by drugs by manual literature curation

Argifin: CHIT1
Molindone: CHRM1, DRD2, HTR1A, HTR2A
4-Oxosebacic Acid: ALAD
Phenylethane Boronic Acid: CTRB1
Propylthiouracil: DBH, MPO, TPO
2-Aminothiazoline: NOS3
Crotonaldehyde: ALDH2
  An enal consisting of propene having a formyl group at the 1-position. (Chemical Entities of Biological Interest Ontology, CHEBI_41607)
Prilocaine: SCN5A
  An amide-type local anaesthetic in which N-propyl-DL-alanine and 2-methylaniline have combined to form the amide bond. (Chemical Entities of Biological Interest Ontology, CHEBI_8404)
Griseofulvin: CYP1A2, CYP3A4, KRT12
  Antibiotic produced by Penicillium griseofulvum. (Chemical Entities of Biological Interest Ontology, CHEBI_27779)
N-(2-CHLORO-4-FLUOROBENZOYL)-N'-(5-HYDROXY-2-METHOXYPHENYL)UREA: PYGL
Nitroarginine: NOS1, NOS3
AZD2171: KDR
Myxothiazol: UQCRC1
  A 2,4'-bi-1,3-thiazole substituted at the 4-position with a (1E,3S,4R,5E)-7-amino-3,5-dimethoxy-4-methyl-7-oxohepta-1,5-dien-1-yl] group and at the 2'-position with a (2S,3E,5E)-7-methylocta-3,5-dien-2-yl group. It is an inhibitor of coenzyme Q - cytochrome c reductase. (Chemical Entities of Biological Interest Ontology, CHEBI_25461)
SR 140333: TACR1
Ephedrine: ACHE, ADRA1A, BCHE, SLC18A2, SLC6A2
  A phenethylamine alkaloid that is 2-phenylethanamine substituted by a methyl group at the amino nitrogen and a methyl and a hydroxy group at position 2 and 1 respectively. (Chemical Entities of Biological Interest Ontology, CHEBI_15407)
1,4-Butanediol: MAN1B1, PLA2G2A, PLA2G2E
Sofalcone: CBR1
Benzylcysteine: MGMT
Idarubicin: ABCC1, TOP2A
  An anthracycline antibiotic that has formula C26H27NO9. (Chemical Entities of Biological Interest Ontology, CHEBI_42068)
Enfuvirtide: CYP2C19, CYP2E1
HspE7: KRT7, UBR4
N-[4-(5-fluoro-6-methylpyridin-2-yl)-5-quinoxalin-6-yl-1H-imidazol-2-yl]acetamide: TGFBR1
Epirubicin: ABCC1, CHD1, PLA2G4A, TOP2A, UGT2B7
N-cycloheptylglycyl-N-(4-carbamimidoylbenzyl)-L-prolinamide: F2, PRSS1
Imiquimod: CYP1A2, TLR7, TLR8
  An imidazoquinoline that has formula C14H16N4. (Chemical Entities of Biological Interest Ontology, CHEBI_36704)
Phenprocoumon: ALB, CYP2C8, ORM1, VKORC1
Flecainide: SCN4A, SCN5A
keyhole limpet hemocyanin: IL2
Afatinib: ABCG2, EGFR, ERBB2, ERBB4
  A quinazoline compound having a 3-chloro-4-fluoroanilino group at the 4-position, a 4-dimethylamino-trans-but-2-enamido group at the 6-position, and an (S)-tetrahydrofuran-3-yloxy group at the 7-position. Used (as its dimaleate salt) for the first-line treatment of patients with metastatic non-small cell lung cancer. (Chemical Entities of Biological Interest Ontology, CHEBI_61390)
Acetohexamide: CBR1, KCNJ1
  An N-sulfonylurea that is urea in which a hydrogen attached to one of the nitrogens is replaced by a p-acetylphenylsulfonyl group, while a hydrogen attached to the other nitrogen is replaced by a cyclohexyl group. (Chemical Entities of Biological Interest Ontology, CHEBI_28052)
